# GOBP_RESPONSE_TO_GLYCOSIDE

Organism: Mus musculus
Source: MSigDB 2026.2.Mm, GO biological process

response to glycoside

Members (5):
- Atp1a1 (ATPase, Na+/K+ transporting, alpha 1 polypeptide)
- Atp1a2 (ATPase, Na+/K+ transporting, alpha 2 polypeptide)
- Calr (calreticulin)
- Nfkb1 (nuclear factor of kappa light polypeptide gene enhancer in B cells 1, p105)
- Rad51 (RAD51 recombinase)

Exact source: GO:1903416
